Organism: Canis lupus familiaris
Source: miRDB v6.0
Method: targets predicted by MirTarget, scored from 50 to 100; a score above 80 is most likely real

Predicted targets, score 80 to 90 (5):
- CEP20 (centrosomal protein 20)
- GOLGB1 (golgin B1)
- KIF2A (kinesin family member 2A)
- PXK (PX domain containing serine/threonine kinase like)
- TRIM37 (tripartite motif containing 37)

Predicted targets, score 90 to 100 (3):
- ACTB (actin beta)
- HOOK3 (hook microtubule tethering protein 3)
- KLF3 (KLF transcription factor 3)

Transcript models since retired from RefSeq, score 80 or more (9):
XM_005625923, XM_014121919, XM_845709, XM_014120046, XM_014117384, XM_014121920, XM_014117385, XM_005621019, XM_014107525

microRNA: cfa-miR-1844
